Organism: Rattus norvegicus
Source: Gene Ontology annotations
Aspect: cellular component
Evidence codes: IBA biological aspect of ancestor; IEA electronic annotation; ISO sequence orthology

Genes annotated directly (2):
- Itgav: part of, IBA; IEA; ISO
- Itgb8: part of, IEA; ISO

GO term: integrin alphav-beta8 complex
An integrin complex that comprises one alphav subunit and one beta8 subunit.
Identifier: GO:0034686
Synonyms: alphav-beta8 integrin complex
Parent terms: is a integrin complex
